# regulation of protein ubiquitination

Organism: Macaca mulatta
Source: Gene Ontology annotations
Aspect: biological process
Evidence codes: IEA electronic annotation

Any process that modulates the frequency, rate or extent of the addition of ubiquitin groups to a protein.

Genes annotated directly: involved in, IEA (10):
CTNNB1, DCUN1D1, DNAJB2, HSP90AA1, HSP90AB1, MTBP, PINK1, PRKN, TGFBR1, UBQLN1

Further genes annotated to more specific terms (108):
ADGRB1, AKT1, AMER1, ANGPT1, AXIN1, BAG2, BAG5, BCL10, BIRC2, BIRC3, BIRC7, CAMLG, CDK1, CDK5RAP3, CEP63, CEP78, CITED1, COMMD1, CRY1, CUL3, DDX3X, DERL1, DNAJA1, ERF, FANCI,
FANCM, FBXO33, FBXO4, FBXW7, FOXF2, GABARAP, GNL3L, GPS2, GSK3A, GSK3B, GTPBP4, HDAC3, HSPA5, HSPBP1, HUWE1, INAVA, ISG15, IVNS1ABP, KCTD10, KLHL40, LAPTM5, LOC720054, LRRK2, MAPK9, MARCHF7,
MINAR1, MTA1, MYCBP2, N4BP1, NDFIP1, NDFIP2, NOD2, NXN, OGT, PARK7, PAXIP1, PHF23, PLAA, PPIA, PRICKLE1, PRKCE, PRKCG, PRMT3, PSMD10, PTPN22, RBX1, RIPK2, RPS3, SENP2, SH3RF2,
SIRT7, SOX7, SPHK1, SPOPL, SPRTN, SPRY2, SPSB4, SQSTM1, STK33, STK4, SVBP, TAF1, TBC1D7, TCF25, TNFAIP3, TRIB3, TRIM44, TSPO, TSPYL5, TTC36, U2AF2, UBB, UBE2D1, UBE2N, UBE2V2,
UBE3A, UBXN1, UFL1, USP4, VPS28, WFS1, WNK1, XIAP

Identifier: GO:0031396
Parent terms: is a regulation of protein modification by small protein conjugation or removal
Regulates: regulates protein ubiquitination
Child terms with annotated genes: negative regulation of protein ubiquitination (51); positive regulation of protein ubiquitination (60); regulation of protein autoubiquitination (5); regulation of protein monoubiquitination (3); regulation of protein polyubiquitination (24)
